Organism: Homo sapiens
Source: miEAA, miRTarBase mature

microRNAs (3):
hsa-miR-378a-3p hsa-miR-30d-5p hsa-miR-16-5p

microRNA set: KLF14
